Gene list: MP:0001575 cyanosis
Species: Mus musculus
Database: Enrichr library MGI Mammalian Phenotype 2017
Set type: genes associated with a phenotype

Genes (192):
Abca3, Ackr3, Acvr2b, Ada, Adam17, Adamtsl2, Adra2b, Aldh1a2, Alx1, Amer1, Ano1, Atf2, Atoh1, Atp2a1, Bclaf1, Cacna1s, Caprin1, Cdk5, Cdkn1c, Celsr3, Cgn, Chat, Chrd, Chrng, Clip3,
Col25a1, Col2a1, Crb3, Cux1, Cyld, Cyp1a2, Daam1, Dach1, Dbx1, Dhcr7, Dlg1, Dlx2, Dock1, Dvl2, Dvl3, Ecel1, Egfr, Eif4e2, Ep300, Epas1, Epha3, Erbb2, Erbb3, Errfi1, Fbxw8,
Fgf18, Fgf8, Fgfrl1, Fkbp8, Foxg1, Fst, Fstl1, Fzd3, Gad1, Gba1, Gbx2, Gja1, Gpr4, Grem1, Grin1, Gskip, Gsx2, Hdac2, Hikeshi, Hoxa1, Hoxa5, Hspa5, Ift27, Igf1r, Igf2r,
Ilf3, Inppl1, Insm1, Itgb1, Jag2, Jmjd6, Jun, Kat6a, Kcnj2, Kdm6b, Kif1b, Kif5a, Kifap3, Klf7, Ldb3, Lgr5, Lhx5, Lmf1, Lox, Loxl2, Lpcat1, Lpl, Lrp2, Lrp4, Ltbp1,
Luzp1, Mafb, Man1a2, Mapk6, Mapk8ip3, Mex3c, Mks1, Mn1, Msx1, Musk, Myog, Nbea, Ndn, Ndst1, Nedd4l, Nfib, Myc, Nos3, Npas3, Npr2, Nr3c1, Nrg1, Olig3, Pax3, Pbx3,
Pdpn, Pds5b, Pex10, Phf14, Phox2a, Phox2b, Pitx2, Pkdcc, Plxnd1, Polb, Pou2f2, Pou3f1, Prop1, Prox1, Prrx1, Psen1, Ptf1a, Pthlh, Ripply3, Robo3, Ror2, Ror1, Rspo2, Runx2, Ryk, Ryr1,
Safb, Scn2a, Scnn1a, Sftpb, Slc17a6, Slc18a3, Slc27a4, Slc5a3, Slc5a7, Smarca4, Smpd3, Snx5, Sox10, Sox11, Sox18, Sox5, Sp7, Srrm4, Star, Stim1, Stk40, Syne1, Tcf21, Tgfb2, Tgfb3,
Tlx3, Tmtc3, Trip11, Trps1, Ubl4a, Usp1, Vcan, Vegfa, Wnt2, Xrcc2, Ybx1, Ywhae, Yy1, Zeb1, Zfp148, Zfp536
